Abnormality of the amniotic fluid
Homo sapiens, Human Phenotype Ontology gene annotations

Abnormality of the amniotic fluid, which is the fluid contained in the amniotic sac surrounding the developing fetus.

Identifier: HP:0001560
Synonyms: Abnormal amniotic fluid
Parent terms: is a Abnormality of prenatal development or birth
Child terms with annotated genes: Polyhydramnios (337); Oligohydramnios (211); Fetal polyuria (12); Meconium stained amniotic fluid (10); Anhydramnios (7); Abnormal amniotic fluid protein concentration (4)
Further genes annotated only to more specific terms: 515

Genes with this phenotype in their diseases (8):
- HADHA (hydroxyacyl-CoA dehydrogenase trifunctional multienzyme complex subunit alpha): mitochondrial trifunctional protein deficiency 1 (OMIM:609015)
- PNPO (pyridoxamine 5'-phosphate oxidase): Pyridoxamine-5-phosphate deficiency-developmental and epileptic encephalopathy (ORPHA:79096, frequent)
- UROD (uroporphyrinogen decarboxylase): Hepatoerythropoietic porphyria (ORPHA:95159, occasional)
- GLE1 (GLE1 RNA export mediator): lethal congenital contracture syndrome 1 (OMIM:253310)
- GATA1 (GATA binding protein 1): Congenital erythropoietic porphyria (ORPHA:79277, occasional)
- PMM2 (phosphomannomutase 2): PMM2-congenital disorder of glycosylation (OMIM:212065)
- UROS (uroporphyrinogen III synthase): Congenital erythropoietic porphyria (ORPHA:79277, occasional)
- ALG1 (ALG1 chitobiosyldiphosphodolichol beta-mannosyltransferase): ALG1-congenital disorder of glycosylation (OMIM:608540)
